Organism: Xenopus laevis
Source: Gene Ontology annotations
Aspect: biological process
Evidence codes: ISS sequence or structural similarity

Genes annotated directly (1):
- cpq.L (carboxypeptidase Q L homeolog): acts upstream of or within, ISS

GO term: peptide catabolic process
The chemical reactions and pathways resulting in the breakdown of peptides, compounds of 2 or more (but usually less than 100) amino acids where the alpha carboxyl group of one is bound to the alpha amino group of another.
Identifier: GO:0043171
Synonyms: peptide breakdown; peptide catabolism; peptide degradation
Parent terms: is a peptide metabolic process; is a catabolic process
